Organism: Homo sapiens
Source: miEAA, NPInter mature

microRNAs (123):
hsa-miR-548h-5p, hsa-miR-30c-1-3p, hsa-miR-892b, hsa-miR-4262, hsa-miR-3129-5p, hsa-miR-135b-3p, hsa-miR-30e-3p, hsa-miR-149-3p, hsa-miR-30d-3p, hsa-miR-25-3p, hsa-miR-518c-3p, hsa-miR-362-3p, hsa-miR-889-3p, hsa-miR-616-3p, hsa-miR-204-5p, hsa-miR-4291, hsa-miR-3074-3p, hsa-miR-1248, hsa-miR-3065-3p, hsa-miR-3157-5p, hsa-miR-19a-3p, hsa-miR-144-3p, hsa-miR-494-3p, hsa-miR-548n, hsa-miR-211-5p,
hsa-miR-3137, hsa-miR-181c-3p, hsa-miR-520d-3p, hsa-miR-548c-3p, hsa-miR-30a-3p, hsa-miR-507, hsa-miR-1290, hsa-miR-664a-3p, hsa-miR-765, hsa-miR-34b-3p, hsa-miR-557, hsa-miR-4282, hsa-miR-500b-5p, hsa-miR-4311, hsa-miR-326, hsa-miR-16-1-3p, hsa-miR-7-1-3p, hsa-miR-19b-2-5p, hsa-miR-526b-3p, hsa-miR-196b-3p, hsa-miR-1976, hsa-miR-532-3p, hsa-miR-130a-3p, hsa-miR-27b-3p, hsa-miR-1244,
hsa-miR-568, hsa-miR-374b-3p, hsa-miR-4324, hsa-miR-21-3p, hsa-miR-1537-3p, hsa-miR-199a-3p, hsa-miR-103a-2-5p, hsa-miR-539-5p, hsa-miR-298, hsa-miR-19b-1-5p, hsa-miR-4325, hsa-miR-1972, hsa-miR-890, hsa-miR-15a-3p, hsa-miR-363-3p, hsa-miR-181a-3p, hsa-miR-4314, hsa-miR-4303, hsa-miR-1226-3p, hsa-miR-580-3p, hsa-miR-432-3p, hsa-miR-551b-3p, hsa-miR-548w, hsa-miR-671-3p, hsa-miR-181d-5p,
hsa-miR-374a-3p, hsa-miR-194-5p, hsa-miR-92a-1-5p, hsa-miR-1303, hsa-miR-3194-5p, hsa-miR-922, hsa-miR-23c, hsa-miR-137-3p, hsa-miR-367-3p, hsa-miR-653-5p, hsa-miR-543, hsa-miR-23b-3p, hsa-miR-410-3p, hsa-miR-129-2-3p, hsa-miR-1255a, hsa-miR-548d-3p, hsa-miR-1283, hsa-miR-135a-5p, hsa-miR-548b-3p, hsa-miR-4261, hsa-miR-4275, hsa-miR-32-3p, hsa-miR-221-3p, hsa-miR-649, hsa-miR-4251,
hsa-miR-92b-3p, hsa-miR-618, hsa-miR-142-3p, hsa-miR-30b-3p, hsa-miR-23a-3p, hsa-miR-1255b-5p, hsa-miR-330-3p, hsa-miR-1243, hsa-miR-665, hsa-miR-3133, hsa-miR-524-3p, hsa-miR-4329, hsa-miR-3126-3p, hsa-miR-577, hsa-miR-574-3p, hsa-miR-196a-3p, hsa-miR-590-3p, hsa-miR-181b-5p, hsa-miR-338-3p, hsa-miR-186-3p, hsa-miR-340-3p, hsa-miR-199b-3p, hsa-miR-7-2-3p

microRNA set: IDH1
